Organism: Candida albicans SC5314
Source: Gene Ontology annotations
Aspect: cellular component
Evidence codes: IEA electronic annotation

Genes annotated directly (2):
- CAALFM_C700250CA (uncharacterized protein): located in, IEA
- VPS22 (ESCRT-II subunit protein): located in, IEA

Further genes annotated to more specific terms (8):
- CAALFM_C112350WA (exosome catalytic subunit)
- CAALFM_C302020WA (RNA-binding ribosome biosynthesis protein)
- CAALFM_C403460CA (uncharacterized protein)
- CAALFM_CR09490WA (uncharacterized protein)
- ISC1 (inositol phosphosphingolipid phospholipase)
- MUD2
- PAP1 (polynucleotide adenylyltransferase)
- RRP6 (exosome nuclease subunit)

GO term: nuclear body
Membraneless organelle present in the nucleoplasm and usually visible by confocal microscopy.
Identifier: GO:0016604
Parent terms: is a intracellular membraneless organelle; part of nucleoplasm
Child terms with annotated genes: PML body (2); nuclear ribonucleoprotein granule (3); nuclear exosome focus (4)
